phototransduction, UV
Xenopus laevis, Gene Ontology annotations

The sequence of reactions within a cell required to convert absorbed photons from UV light into a molecular signal; ultraviolet radiation is electromagnetic radiation with a wavelength in the range of 10 to 400 nanometers.

Identifier: GO:0007604
Synonyms: phototransduction, ultraviolet light; phototransduction, ultraviolet radiation; phototransduction, UV light; phototransduction, UV radiation
Parent terms: is a phototransduction; is a detection of UV; is a cellular response to UV
Aspect: biological process
Evidence codes: IEA electronic annotation

Genes annotated directly (2):
- opn5.L (opsin 5 L homeolog): acts upstream of or within, IEA
- opn5.S (opsin 5 S homeolog): acts upstream of or within, IEA
